Organism: Rattus norvegicus
Source: Gene Ontology annotations
Aspect: biological process
Evidence codes: IBA biological aspect of ancestor; IDA direct assay; IEA electronic annotation; IMP mutant phenotype; ISO sequence orthology; ISS sequence or structural similarity

Genes annotated directly (5):
- Ccl11 (C-C motif chemokine ligand 11): involved in, IDA PMID:9458816; IMP PMID:9531320; IBA; IEA; 1 more
- Ccl7 (C-C motif chemokine ligand 7): involved in, IBA; IEA; ISO
- Scg2 (secretogranin II): involved in, ISS; IBA; ISO
- Ccr3 (C-C motif chemokine receptor 3): involved in, IMP PMID:16978084
- Ccl3 (C-C motif chemokine ligand 3): involved in, ISS; ISO

Genes annotated directly: involved in, IBA; ISO (4):
Ccl12, Ccl24, Ccl5, Lgals3

Genes annotated directly: involved in, IBA (4):
Ccl1 Ccl2 Ccl4 Cx3cl1

GO term: eosinophil chemotaxis
The movement of an eosinophil in response to an external stimulus.
Identifier: GO:0048245
Parent terms: is a granulocyte chemotaxis; is a eosinophil migration
